Organism: Homo sapiens
Source: Harmonizome dataset Pathway Commons Protein-Protein Interactions
Set type: interacting protein
Association: protein-protein associations from low-throughput or high-throughput protein-protein interaction data
Measurement: association by data aggregation

Genes (1):
BANF1

Gene list: SMOC2
SPARC related modular calcium binding 2. This gene encodes a member of the SPARC family (secreted protein acidic and rich in cysteine/osteonectin/BM-40), which are highly expressed during embryogenesis and wound healing. The gene product is a matricellular protein which promotes matrix assembly and can stimulate endothelial cell proliferation and migration, as well as angiogenic activity. Associated with pulmonary function, this secretory gene product contains a Kazal domain, two thymoglobulin type-1 domains, and two EF-hand calcium-binding domains. The encoded protein may serve as a target for controlling angiogenesis in tumor growth and myocardial ischemia. Alternative splicing results in multiple transcript variants. [provided by RefSeq, Oct 2009] (NCBI Entrez Gene Database, 64094)
Link: http://www.ncbi.nlm.nih.gov/gene/64094
